ZNF184 (Homo sapiens): relations recorded in curated interaction databases

ZNF184 interacts with ANOS1 (BioGRID) [PMID 33961781]; CBX3 (BioGRID) [PMID 34079125]; CBX6 (BioGRID) [PMID 33961781]; CCDC137 (BioGRID) [PMID 33961781]; CCDC140 (BioGRID) [PMID 33961781]; CLIC1 (IntAct/BioGRID) [PMID 21988832]; CNBP (IntAct/BioGRID) [PMID 28514442, 33961781]; CUL3 (BioGRID) [PMID 35563538]; DOT1L (BioGRID) [PMID 35850772]; EWSR1 (IntAct/BioGRID) [PMID 20211142]; FGF13 (BioGRID) [PMID 33961781]; FGFBP1 (BioGRID) [PMID 33961781]; FMR1 (IntAct) [PMID 31413325]; GLI4 (BioGRID) [PMID 33961781]; H1-2 (BioGRID) [PMID 33961781]; H1-4 (IntAct/BioGRID) [PMID 28514442, 33961781]; H1-7 (BioGRID) [PMID 33961781]; H3-3A (BioGRID) [PMID 36089195]; H3-3B (BioGRID) [PMID 36089195]; H3C1 (BioGRID) [PMID 36089195]; H3C10 (BioGRID) [PMID 36089195]; H3C11 (BioGRID) [PMID 36089195]; H3C12 (BioGRID) [PMID 36089195]; H3C2 (BioGRID) [PMID 36089195]; H3C3 (BioGRID) [PMID 36089195].
ZNF184 interacts with H3C4 (BioGRID) [PMID 36089195]; H3C6 (BioGRID) [PMID 36089195]; H3C7 (BioGRID) [PMID 36089195]; H3C8 (BioGRID) [PMID 36089195]; KRR1 (BioGRID) [PMID 33961781]; LLPH (BioGRID) [PMID 33961781]; MEN1 (BioGRID) [PMID 35850772]; NPM3 (BioGRID) [PMID 33961781]; PNMA8A (BioGRID) [PMID 33961781]; PPAN (IntAct/BioGRID) [PMID 28514442, 33961781]; PRKRA (BioGRID) [PMID 33961781]; PRR3 (BioGRID) [PMID 33961781]; PURG (BioGRID) [PMID 33961781]; RNF4 (BioGRID) [PMID 29180619]; RPL11 (BioGRID) [PMID 33961781]; RPL13A (BioGRID) [PMID 33961781]; RPL17 (BioGRID) [PMID 33961781]; RPL26 (BioGRID) [PMID 33961781]; RPL28 (IntAct/BioGRID) [PMID 28514442]; RPL3 (BioGRID) [PMID 33961781]; RPL30 (IntAct/BioGRID) [PMID 28514442, 33961781]; RPL31 (BioGRID) [PMID 33961781]; RPL36 (BioGRID) [PMID 33961781]; RPL7 (IntAct/BioGRID) [PMID 28514442]; RPS10 (BioGRID) [PMID 33961781].
ZNF184 interacts with RPS19 (BioGRID) [PMID 33961781]; RRP8 (IntAct/BioGRID) [PMID 28514442, 33961781]; RSL1D1 (BioGRID) [PMID 33961781]; SOX6 (IntAct/BioGRID) [PMID 21988832]; SRSF4 (BioGRID) [PMID 33961781]; SRSF5 (BioGRID) [PMID 33961781]; THAP3 (BioGRID) [PMID 33961781]; TRIM28 (BioGRID) [PMID 33961781, 35271311]; UBP1 (IntAct/BioGRID) [PMID 21988832]; UTP23 (BioGRID) [PMID 33961781]; VIRMA (BioGRID) [PMID 29507755]; WDR46 (BioGRID) [PMID 28514442, 33961781]; YBX1 (BioGRID) [PMID 33961781]; YBX2 (BioGRID) [PMID 33961781]; ZBTB47 (BioGRID) [PMID 33961781]; ZNF169 (IntAct/BioGRID) [PMID 28514442]; ZNF2 (IntAct/BioGRID) [PMID 28514442, 33961781]; ZNF324B (IntAct/BioGRID) [PMID 28514442, 33961781]; ZNF467 (BioGRID) [PMID 33961781]; ZNF668 (BioGRID) [PMID 33961781]; ZNF689 (BioGRID) [PMID 33961781]; ZNF71 (IntAct/BioGRID) [PMID 28514442, 33961781]; ZNF777 (BioGRID) [PMID 33961781].